Corneal Neovascularization
Homo sapiens, Harmonizome dataset DisGeNET Gene-Disease Associations

Link: https://www.disgenet.org/browser/0/1/0/C0085109
Set type: disease
Association: gene-disease associations curated from genetic association studies
Measurement: genetic association by data aggregation from genome-wide association and other genetic association studies

Genes (104):
- PLXNA2 (plexin A2)
- MUC4 (mucin 4, cell surface associated)
- ADAMTS9 (ADAM metallopeptidase with thrombospondin type 1 motif 9)
- IL6 (interleukin 6)
- MMP9 (matrix metallopeptidase 9)
- EGF (epidermal growth factor)
- LGALS3 (galectin 3)
- TRAM1 (translocation associated membrane protein 1)
- VEGFA (vascular endothelial growth factor A)
- HIF1A (hypoxia inducible factor 1 subunit alpha)
- CXCL12 (C-X-C motif chemokine ligand 12)
- MMP14 (matrix metallopeptidase 14)
- IL1B (interleukin 1 beta)
- KDR (kinase insert domain receptor)
- HIRA (histone cell cycle regulator)
- DCN (decorin)
- ICAM1 (intercellular adhesion molecule 1)
- LYVE1 (lymphatic vessel endothelial hyaluronan receptor 1)
- JMJD1C (jumonji domain containing 1C)
- TMED7 (transmembrane p24 trafficking protein 7)
- FGF7 (fibroblast growth factor 7)
- NLRP1 (NLR family pyrin domain containing 1)
- APOE (apolipoprotein E)
- PPARA (peroxisome proliferator activated receptor alpha)
- IRS1 (insulin receptor substrate 1)
- RREB1 (ras responsive element binding protein 1)
- CXCR4 (C-X-C motif chemokine receptor 4)
- FOXC2 (forkhead box C2)
- PROX1 (prospero homeobox 1)
- GLI3 (GLI family zinc finger 3)
- NGLY1 (N-glycanase 1)
- AKT1 (AKT serine/threonine kinase 1)
- DMD (dystrophin)
- FOXE3 (forkhead box E3)
- ITGAV (integrin subunit alpha V)
- ANGPTL1 (angiopoietin like 1)
- SERPINF1 (serpin family F member 1)
- CCL2 (C-C motif chemokine ligand 2)
- UFD1 (ubiquitin recognition factor in ER associated degradation 1)
- ADIPOQ (adiponectin, C1Q and collagen domain containing)
- PTAFR (platelet activating factor receptor)
- TMED7-TICAM2 (TMED7-TICAM2 readthrough)
- NTN1 (netrin 1)
- TACR1 (tachykinin receptor 1)
- EMP2 (epithelial membrane protein 2)
- VIM (vimentin)
- TLR4 (toll like receptor 4)
- PLG (plasminogen)
- TLR3 (toll like receptor 3)
- CXCL8 (C-X-C motif chemokine ligand 8)
- GJB2 (gap junction protein beta 2)
- KRT3 (keratin 3)
- FLT1 (fms related receptor tyrosine kinase 1)
- AGT (angiotensinogen)
- NRF1 (nuclear respiratory factor 1)
- HGF (hepatocyte growth factor)
- ARVCF (ARVCF delta catenin family member)
- EDNRB (endothelin receptor type B)
- MXRA7 (matrix remodeling associated 7)
- CHRM3 (cholinergic receptor muscarinic 3)
- COL18A1 (collagen type XVIII alpha 1 chain)
- IL1RN (interleukin 1 receptor antagonist)
- ARF1 (ARF GTPase 1)
- ANGPT4 (angiopoietin 4)
- TICAM2 (TIR domain containing adaptor molecule 2)
- ANGPT2 (angiopoietin 2)
- TIMP1 (TIMP metallopeptidase inhibitor 1)
- PCLAF (PCNA clamp associated factor)
- CEACAM1 (CEA cell adhesion molecule 1)
- PDGFRB (platelet derived growth factor receptor beta)
- RIPK1 (receptor interacting serine/threonine kinase 1)
- IL38 (interleukin 38)
- ECM1 (extracellular matrix protein 1)
- TBX1 (T-box transcription factor 1)
- TEK (TEK receptor tyrosine kinase)
- PLAT (plasminogen activator, tissue type)
- VPS51 (VPS51 subunit of GARP complex)
- COMT (catechol-O-methyltransferase)
- TSPO (translocator protein)
- TAC1 (tachykinin precursor 1)
- SEMA3F (semaphorin 3F)
- NTN4 (netrin 4)
- CYP1B1 (cytochrome P450 family 1 subfamily B member 1)
- WNT1 (Wnt family member 1)
- MMP3 (matrix metallopeptidase 3)
- GP1BB (glycoprotein Ib platelet subunit beta)
- BCL10 (BCL10 immune signaling adaptor)
- MMP12 (matrix metallopeptidase 12)
- GLB1 (galactosidase beta 1)
- KRT13 (keratin 13)
- GJB6 (gap junction protein beta 6)
- CD160 (CD160 molecule)
- MMP2 (matrix metallopeptidase 2)
- FGF2 (fibroblast growth factor 2)
- SLURP1 (secreted LY6/PLAUR domain containing 1)
- INSR (insulin receptor)
- SEC24C (SEC24 homolog C, COPII component)
- VEGFC (vascular endothelial growth factor C)
- MMP13 (matrix metallopeptidase 13)
- IKBKB (inhibitor of nuclear factor kappa B kinase subunit beta)
- PECAM1 (platelet and endothelial cell adhesion molecule 1)
- CTNNB1 (catenin beta 1)
- ALB (albumin)
- CXCL1 (C-X-C motif chemokine ligand 1)
